Organism: Macaca mulatta
Source: Gene Ontology annotations
Aspect: biological process
Evidence codes: IEA electronic annotation; ISS sequence or structural similarity

Genes annotated directly (2):
- BAX (BCL2 associated X, apoptosis regulator): involved in, ISS
- TNFRSF21 (TNF receptor superfamily member 21): involved in, IEA

Further genes annotated to more specific terms (1):
NXPE3

GO term: B cell apoptotic process
Any apoptotic process in a B cell, a lymphocyte of B lineage with the phenotype CD19-positive and capable of B cell mediated immunity.
Identifier: GO:0001783
Synonyms: apoptosis of B cells; apoptosis of B lymphocytes; apoptosis of B-cells; apoptosis of B-lymphocytes; B cell programmed cell death by apoptosis; B lymphocyte apoptosis
Parent terms: is a lymphocyte apoptotic process
Child terms with annotated genes: B cell receptor apoptotic signaling pathway (1)
